Organism: Pseudomonas aeruginosa PAO1
Source: Gene Ontology annotations
Aspect: molecular function
Evidence codes: IEA electronic annotation

Genes annotated directly (2):
- PA4121 (hypothetical protein): enables, IEA
- PA4122 (hypothetical protein): enables, IEA

GO term: 5-oxopent-3-ene-1,2,5-tricarboxylate decarboxylase activity
Catalysis of the reaction: 5-oxopent-3-ene-1,2,5-tricarboxylate = 2-oxohept-3-enedioate + CO2.
Identifier: GO:0018800
Synonyms: 5-carboxymethyl-2-oxo-hex-3-ene-1,7-dioate decarboxylase activity; OPET decarboxylase activity
Parent terms: is a carboxy-lyase activity
